Organism: Homo sapiens
Source: miEAA, miRPathDB GO Biological process mature

microRNAs (2):
- hsa-miR-744-5p
- hsa-miR-138-5p

microRNA set: 'de novo' protein folding
